SMARCC2 (SWI/SNF related BAF chromatin remodeling complex subunit C2) (part 2 of 2)
Homo sapiens, GTRD 20.06

Method: at least one ChIP-seq meta-cluster of the factor in the promoter, -1000 to +100 bp from the transcription start site

Bound genes, continued:
ENSG00000263884, MRPL50, BSG, ENSG00000279086, WDR25, AC002310.4, ENSG00000259943, FXYD2, ALKBH3-AS1, RNF31, LRP1B, KATNIP, HIP1R, ENSG00000259251, ZMAT5, NBEAL1, RPS17, TCEA2, MTBP, KCTD16, SNORD3J, CCDC82, MPV17L2, CCDC83, SYBU,
MRPS30, RPL26, EEIG2, CYB5D1, SPG21, RC3H2, EHMT1, AC013726.1, ZNF207, LDHD, RNVU1-34, MAP3K13, SOCS1, MOCS2-DT, AIMP2, ALDH3A2, EIF1, ENSG00000260669, ENSG00000226968, LINC02617, ZW10, SNCG, ENSG00000255339, UBR2, ANLN,
MTURN, TGFBR1, INTS9, TRIP4, ENSG00000219993, TBC1D9, GNAT2, LINC01011, RPLP2, LARP4, ZNF354B, ZNF619, CREBRF, WDR55, RHEBL1, GSE1, AC051619.6, ST3GAL5, SMG8, NDUFAF5, ZNF444, AC019254.1, RPL22L1, NPLOC4, VGLL4,
LOC124900275, GUK1, FASTKD4, OGA, FLVCR2, SLC25A24, MIR7849, GPBP1L1, TRAK2, FBXL19-AS1, C6orf62, NUCB1-AS1, LOC124904478, ADGRA3, ZBED8L, HSPBP1, PPP1R12C, DENND2C, PRPF38B, SLC25A43, ZDHHC16, ENSG00000274836, AL161668.1, PTCD1, ASIC1,
EXOSC10, PRKDC, GK, SGMS2, CPSF3, C2, AP4B1, CASP10, YPEL4, MIR5696, PSMD2, PACS1, NLGN2, ARFGAP2, CNOT4, FA2H, USP54, CIZ1, H2BC14, RAD1, CDC5L, TOPORS, BDH1, NPM1, HOXB7,
COMMD9, ACTR6, NFAT5, RPS13P4, STRN4, PCYOX1L, SGK1, FIRRM, SPRTN, RPL13P5, RNF144B, SNX30, NOX5, SPINK13, LURAP1L-AS1, SPAG9, ZNF692, LINC01260, HACL2, PRANCR, COPS4, ARRDC3, AC231533.1, LRRC46, ENSG00000250061,
WASHC2FP, RGMB-AS1, RRBP1, PPP4R1, RNU6-563P, ENSG00000214439, CCP110, SRP54, GTF2IP12, PPP1R12A, ADRA1D, ENSG00000267001, TMTC2, ENSG00000236056, MYL4, NDUFC2, CDK7, CYBA, AC004233.1, HOTAIRM1, CIT, ETV2, MED29, DNAI4, STEEP1,
FMC1-LUC7L2, SLC26A6, AMPD2, ISG15, ITPKA, SLC2A4, ATP6V0D1-DT, BCAN-AS2, SLC22A5, VTRNA1-1, AC087190.2, LOC388282, ARMH4, CCDC70, LOC124900886, GABRA1, ATP5F1E, C6orf89, HILPDA, SCAND1, ENSG00000228175, ALKBH6, DDX21, ENSG00000272459, ANKS1B,
MARCHF5, IFT172, POLR1G, ZFP91, ENSG00000232504, PHAF1, MIR4729, ATP5MK, GLRX, CHST2, R3HDM2-DT, LOC101928053, ROBO1, MIR4503, MARCHF4, ZDHHC4, CPEB3, RAPH1, XYLB, ENSG00000115239, KANSL3, HSPA5, RPA1, SPCS2, SH2B3,
SERGEF, ENSG00000275645, ITCH, NKAPP1, ERAL1, OBSL1, TXLNA, MICB, CNPY3, PPFIA3, SLC41A2, NR2E3, ANKRD13D, LINC02608, GINS3, BLOC1S6, R3HCC1L, ENSG00000279212, AIRIM, TRIM69, CCDC88B, PSMC2, CLCN6, AC243585.2, ZNF592,
ZER1, ENSG00000229407, ENSG00000280132, PHF12, ZNF189, PRMT5-DT, UBIAD1, ZFAT, AC005785.1, TEN1, GALNT4, RPS6KA4, BOD1, RBM22, SPTLC1, MAX, RBBP5, PADI4, ATP23, AL158847.1, EIF5A, SLC25A44, USP2, SNRPA1-DT, DHX36,
MTNAP1, CHAC1, MTRF1L, CD63-AS1, CLYBL, ENSG00000217801, TMEM138, MAPKBP1, SELENOK, H2BC5, VTRNA1-2, PTCD3, NQO1-AS1, CORO1C, ATP6V1G2, PTPRH, PSORS1C1, VPS53, CEBPZ, TANC1, ACIN1, PRPF3, C2CD2L, LBR, ARHGAP21,
MID1, PPP6R3, PMP22, SERPINI1, ZFAS1, KIAA1586, MTRR, RDH11, ATF3, PGGT1B, EEF1A1P23, MTERF3, KCTD21-AS1, ERBB3, GALNT9, PM20D2, SIN3A, PUM2, ENTPD6, WDR77, ZBED5, ENSG00000232022, PAQR8, LRRC8A, ENSG00000259827,
ADIPOR1, TDRD10, DAB1, PTP4A1, TMBIM1, FZD4-DT, GNS, SHC4, ARHGAP5, RBMXL1, EEF2K, PCID2, ING3, ENSG00000261832, AC020978.4, PRPF39, CAPZB, CSNK1G1, LINC01589, METTL6, NBDY, DNAJC24, TAF6L, TTC41P, CHCHD4,
MIR1205, H3Y2, MIR3681HG, CSDE1, ELOVL1, IKBKE, PRKRA, MMP19, ARFIP1, ZZZ3, PDE8A, ENSG00000272617, ZNF331, NQO1-DT, HSP90B1, RARA, CHMP6, CYB5R4, AIM2, HOXA1, ZNF573, ARFGEF2, AC006238.1, STX16, RPS4X,
THOC1, VAT1, DNAJC2, ENSG00000258881, GSTO1, ARHGAP19, GSK3A, IL20, CAVIN3, AC003991.1, TRIO, POLR3A, COMMD6, ABHD2, LINC00886, ENSG00000186854, PIPOX, BAG6, HAUS2, C10orf90, CDC20B, USP49, RHBDD3, SEC61G, ENSG00000261884,
ENSG00000268858, INTS2, ENSG00000218180, AC099066.1, UQCC6, NAE1, AC092119.2, PPP1R35-AS1, MTRF1, RC3H1, SLC7A6, MIR7848, ODAD3, CWC25, GPR199P, CNGB1, AC027279.2, USP47, ENSG00000223478, HIVEP3, LOC112268136, RGS9, EHBP1L1, LRRC23, PIGL,
GIPC1, AC100830.2, ARB2A, MIR4710, DCDC1, IFT20, ST3GAL2, ACKR2, JKAMP, ASTILCS, TRAPPC2L, ZNF425, TRMT10C, NEU1, BDNF-AS, NFKBIA, FBXW11, RDH13, ADPGK, CTSB, IFTAP, INO80E, SACK1A, SERPINH1, ENSG00000260735,
ZBTB18, DAG1, LOC105369908, SNORD2, C1QBP, STYK1, S100A2, MED12, PALB2, EML2, NUP42, LOC105375743, SLC41A3, MED26, CLPX, PREX1, CASP2, CDC25A, KCTD14, IL6ST, VGF, ENSG00000277108, NIT2, UBE4B, ATP5F1D,
ENSG00000260498, HDGF, SCMH1, H2BC20P, ST6GAL1, PIP4P1, MYBL2, PRDM10, CCDC137P1, SLCO4A1, KIRREL1, OSGIN1, ENSG00000228242, PRCC, TUBG1, DYRK4, ABCC5, NFIC, NRDC, UBL7-DT, TBC1D17, JARID2-AS1, SNRNP35, C3orf86P, DNAJC7,
LEMD2, KIFC1, KIF1B, GET3, NOL7, SNHG8, DCN, FH, VRK3, QSER1, GPX8, CFAP418, RAB30, LETM2, ENSG00000224467, RETREG3, MAP2K3, CDC14A, GALNTL5, DNAJB11, BCL2, ARHGAP29, BYSL, P2RY6, METRNL,
TIMM9, COX20, KCNB1, TIGD5, NORAD, ENSG00000258017, RBFOX2, CCT3, PTGER4, AKAP10, SNX13, ATP6V0B, AL133551.1, TIMM17A, CFLAR, HOXC13, HNRNPH1, ABITRAM, ISY1-RAB43, ASH1L, NUP155, RPN2, TGFBR3, MMP10, TNFRSF10B-AS1,
SMG7-AS1, ANKRD50, WDR93, AL358472.4, TMPPE, ENSG00000258653, AGPAT1, LINC02569, UMPS, ZFYVE28, RAB6A, UBE2V1, ENSG00000225173, NOL8, FBXL18, RBM41, ZNF83, MRPL24, UNKL, TBX3, MORF4L2, ZBTB37, ENSG00000271853, LAMB4, AL691403.2,
SLC35A4, RNF139-DT, NBPF1, TADA1, CCDC174, ENSG00000249406, TLR6, BCDIN3D, GBE1, ADGRL1-AS1, DOHH, PARP9, ERP44, MATR3, FANCD2, CYB561A3, RPL13, CANX, PFKM, ENSG00000267422, CEP250, LIMA1, DAZAP1, AC012313.7, MIR4521,
ZSWIM5, RITA1, DOLK, VARS2, MEIS1, KTN1, ENSG00000280277, CALR, EDEM2, RBM15, ENSG00000267530, ZNF687-AS1, ZNF19, HDAC2, ENSG00000186184, SDCCAG8, ODF2, DUSP16, ZSCAN31, TRAPPC13, LARS2, TKT, TM4SF4, RPS21, SSBP1,
NRBP1, R3HDM1, PEX1, UBA1, RCAN1, CR2, RAD51AP1, NDE1, ABHD5, CAPN15, ZSCAN5A, DPP9, BLOC1S1, KMT5C, ENSG00000130703, TMEM117, UBQLN1, HIPK1-AS1, KCNIP2-AS1, CASS4, NUTM1, ZNF500, OSER1, IL15RA, ATP11B,
INO80, MTM1, PHC2, FLCN, MED17, GLRA1, MAN2A2, SNX8, SNORA13, TMEM170A, AP4S1, GAS6, AMFR, NSG2, LZIC, CUL4B, COL6A1, RHOT1, CEP83-DT, SMYD4, AL359636.1, AGAP3, FKBP4, ENSG00000279362, MBOAT7,
TFPT, PIP5K1A, LIN9, KRTCAP2, ENSG00000272086, NUDT9, AC119677.1, ZBTB40, CHMP3, CFAP96, DUSP23, NUDCD3, ENSG00000248996, TRIM44, RNF111, HRH1, CEP131, ADAMTS7, RFFL, SEC11C, ITGA5, NLRX1, EXD1, MRPL22, LAMTOR2,
TRAF2, BRIX1, SNORD12C, ENSG00000257488, SF3B4, PSME4, MAPK8IP3, KHDC1-AS1, ATF7, SH2D6, SH3TC1, AP000474.1, HSH2D, DGKA, LINC01275, SETD9, HAUS5, RUSF1, RNFT1-DT, ADAMTSL4, ZNF341-AS1, C6orf52, STAT5A, GTF2E1, ENSG00000245750,
NPL, PCMTD2, SUPT4H1, SNORA21, ENSG00000274760, LAMC1, GABBR1, BRCA1, ZNF146, WASF1, GRAMD1C, ROM1, TM4SF1-AS1, RREB1, ANKRD17, ABCC1, ENSG00000234784, AF111167.1, PPP1R18, ERAP1, TLCD1, ENSG00000259349, CCDC59, PRR14, SKAP2,
ENSG00000215838, FBXO8, ACYP2, MVK, POLR1B, MIA2, AC006581.1, METTL18, CD320, ZNF512, ENSG00000279075, C1orf50-AS1, DPM1, SNRPA, ADAMTSL5, ME1, BEST3, FAM78A, CHAMP1, ENSG00000225914, ENSG00000259316, SLC12A8, ENSG00000226900, ENSG00000213204, GABPB1,
S100A10, AL031275.1, WDR74, SLC3A2, ENSG00000232879, PPP1R13L, ENSG00000273269, GARS1, PARK7, TRGV3, THAP2, KRT8, SMARCAD1, ENSG00000256028, CASC3, S100A11, PIERCE2, DAD1, AFG1L, ZDHHC18, WDR87, ADSS1, TMEM233, LINC02542, SQSTM1,
PRR7, LINC01569, PLOD3, ANXA2R-AS1, PTGES3L, EDRF1-DT, TBC1D8B, LINC00240, HTR5A, COASY, CFAP298-TCP10L, MUTYH, RPLP1, PRDX2, C11orf58, INKA2, CCDC12, SNAP23, KLHL20, WASHC2A, ENSG00000256982, AC092067.1, EXOSC8, NUP214, RBM39,
RPS27A, MYL6, SFRP5, PARL, MAN1A1, SPHK2, GRPEL2, OAS1, RN7SKP168, IL6R-AS1, KBTBD7, UTP6, TSC22D4, SPEN, LOC100652758, ENSG00000280778, ZNF451, IRX5, IPO7, TTC39C, SLAIN2, PTDSS1, MAF1, NECTIN3, AHCTF1,
TP53I3, DIAPH1, LRRC49, USP11, SALL4, RNA5SP146, ENSG00000258311, HYOU1, EVPL, UBXN1, SPTA1, CDIP1, TMEM62, GRAP2, LINC02733, ENSG00000264057, CD55, TOP2A, C5orf46, APEX1, WDR53, PCGF5, AP2S1, TNXB, LOC101927413,
ZNF609, CFAP74, VPS51, ENSG00000283245, ENSG00000223725, CYSTM1, AL662844.4, SHLD3, AP002770.1, DENND4A, GIT1, PRKCI, AL158152.2, HSD17B14, LINC-PINT, FITM2, AC114488.3, MET, ELF2, GCLC, WDR70, RNF126, ANKS1A, ZNF646, PPP1R12B,
CEP162, MRPL32, SNRNP200, ZNF510, N4BP2, LLPH-DT, PJA2, PDHX, ATG4C, CTSA, ZBED3-AS1, DRAM1, SOCS4, SLC25A45, ENSG00000235790, SULT6B1, MCL1, UCK2, RPL13AP27, NT5C3A, SLC38A7, PRXL2A, NEIL1, ENSG00000230124, ANO10,
TAS1R3, TADA3, SCIN, HAPSTR1, FBXO34, GCDH, UBL7, MRPS7, ACTB, AC004839.2, UQCC5, ADGRF3, CFAP410, HILPDA-AS1, PLEKHA5, MAPK6, LINC02722, GTF2E2, ENSG00000258728, MKLN1-AS, MARCHF10, OCIAD1, INHA, LMNB1-DT, BCAR1,
ENSG00000253618, MAP7D3, AL121583.1, SLC35B1, ODAD4, PALM, SUGP1, SYNE2, NDUFC2-KCTD14, TIMM21, TMEM120B, MAPKAPK5, ZNF76, C5AR2, FCHO2, ENSG00000255045, LINC02864, SCAMP1-AS1, CASK, PRPSAP2, ENSG00000229931, COX5A, PSMD8, RNU6-169P, WWP1,
MYNN, SLC48A1, CD101-AS1, IFT70A, TXNDC15, ENSG00000257379, PEX5L, SLC1A3, THBS4, PPP1R8, VAPA, ZNF230-DT, GART, SLC39A11, RMDN3, BRD2, CUEDC1, AC092944.1, KIFC3, SMAP1, NPTN, SMCR8, SIRT4, MAT2B, TMEM267,
TTC23, ADCY9, RGS20, AKIRIN1, ZBTB4, GGCTP1, C1QL4, LMNTD1, HM13, CDC20, STING1, TMCO4, MRPL51, SLC60A1, AMDHD2, TRPT1, AC092953.2, TMEM35B, SLC25A35, AC114956.3, REEP6, LINC01270, ERLEC1, ENSG00000272734, RPL39,
VPS37B, AL451069.2, GPX1, TFIP11-DT, CHEK2, DMRTA2, ENSG00000236751, MIR2113HG, PHRF1, REXO5, PITX1, TPP1, FADS2, C1orf216, SRD5A3-AS1, SLC35F6, GORAB, ENSG00000262879, CEP170, Z99572.1, PIWIL2, SETD3, ZNF354A, DEPDC1B, SRP19,
POLG-DT, TNFSF13, SS18, DUSP7, MAPK1IP1L, MRPL54, BCCIP, UBQLN1-AS1, VMP1, DDHD1, CCR7, DDIAS, PEX19, FBXO4, KIF20B, ENSG00000144455, UBE2A, HCFC2, TMEM41A, ZNF81, MZT1, WRAP53, DHX9, MINDY2-DT, ENSG00000257512,
SNRPE, HNRNPUL1, BZW2, CLCN3, ZNF225-AS1, KCTD3, ZKSCAN2, AGBL5-AS1, RNF145, SIAH1, HTR1D, SNORD13P3, EIF3H, RAD51, PHC3, BCLAF1, NISCH, ENSG00000119812, HSPB6, ENSG00000253390, DCPH1, ARIH2, PSMD5, NDUFS2, COL25A1,
RELA, PNPLA2, AC090527.3, ZNF782, DPH3, PAX6, RACK1, GMPR2, CCDC22, ATP13A4, SON, EFCAB14, SIKE1, SIAH2, LINC02541, ENSG00000228667, ENSG00000256943, COP1, PKN3, TSR2, SRSF11, THEM4, TINF2, LOC100422399, AC008667.3,
TOMM6, GAS7, PHF6, VPS35L, BTNL12P, NEAT1, MRPL34, ENSG00000276784, LINC01012, CSNK2B, MUC1, APTX, SLC25A28, DUT-AS1, MIR193B, AFF1, SMARCA5, GNL3, RPL15, SLC25A37, DOLPP1, CPNE1, VWA5A, CBX3, ENSG00000257303,
VPS16, TTC33, EML3, CHCHD3, PIP4K2B, ZNF219, DNAJC14, PPT2, PRC1-AS1, GATC, FZD4, H2AC25, ENSG00000235042, COG4, MRPL46, NRG4, ENSG00000255508, HNRNPA2B1, RRAS2, TXN2, RPL22, NANOS3, ENSG00000255104, ERCC4, LOC124904154,
ENSG00000260572, MND1, SLC49A4, ASAH1, ANK3, HIVEP1, FMO4, ADAMTS1, FICD, DCAF11, FAM81A, ENSG00000248050, CCDC91, COMMD1, MTCO3P12, ALDH1B1, BX284668.6, SPIN2B, ENSG00000260519, SYNPO, MSANTD3, ECM1, PIGZ, NSMAF, IDH1,
IPO5, COLGALT1, AP001160.3, NEK6, DYRK3-AS1, ARHGAP19-SLIT1, GATAD2A, DCAF8-DT, MRPS35, GXYLT2, ERGIC1, REL, H4C4, RNU6-1190P, FRS3, GTPBP8, ZNF799, ITGB3BP, ENSG00000276528, ENSG00000278388, CCNG1, FPGT-TNNI3K, MICOS10-DT, LLPH, ENSG00000242242,
ZDHHC2, AL360012.1, ZNF233, CP, COX8A, FSTL3, SLC38A4-AS1, LOC124902629, YOD1, ASPHD1, SNHG29, BRIP1, GNPDA1, CDK16, TMEM161A, LINC02028, AC087388.1, RMP64, MCM5, SLC50A1, WNT2B, TXNDC5, TMEM87B, NCOR2, RBBP4,
ADAM10, CCNDBP1, ENSG00000254610, ATP2C1, PKNOX1, SPOUT1, ABHD3, KCTD11, SEPTIN1, UROS, ENSG00000277599, NR1H2, BBS1, SPEF2, SNAPC4, RNU6-821P, RPL4, LINC03146, C19orf81, ARAP1, ZNF511, AL162258.2, ATL3, LINC01392, AC008403.3,
HMBS, RPN1, MAP3K9, SLC4A7, AL138831.2, THADA, SEC14L1, ARHGEF11, ABCD3, ENSG00000245958, ENSG00000279048, ZNF395, AARSD1, FKTN-AS1, AC021422.1, FBXO34-AS1, ENSG00000283580, ANKRD13A, AHRR, EMP1, TAOK1, DZIP1L, FZR1, RABEPK, ENSG00000279602,
TUSC3, PTGR2, CCDC78, MCTS2, PRIM2, MFN2, AC022146.2, ANKRD11, DDX23, PANK1-AS1, AMPD3, GHDC, MT1X, SART1, TCAM1P, NGLY1, ENSG00000264187, HEMK2, ENTPD3-AS1, SLC25A38, TMEM102, RND3, ALG1, NVL, ENSG00000261423,
CES2, DUS3L, GET4, AIFM2, CEP44, MMACHC, PORCN, BLZF1, LINC01970, Y_RNA, MIR200CHG, ACAD8, KDSR-DT, EHD2, GXYLT1, ENSG00000253893, MLST8, RASIP1, USP42, ENSG00000257921, MRPS17, EPB41L4A, NEK11, ENSG00000233825, CREG1,
PYROXD2, ATL2, SMCHD1, DNAAF3, MXI1, DAND5, KBTBD2, FRAT1, APBA3, C3AR1, LINC00857, CUTA, DUSP19, CLCN7, HNRNPLL, NIF3L1, CRYM, TAF15, PHF3, HOXA11-AS, FCRLB, AC096649.1, AC090692.1, VPS13A-AS1, ENSG00000280331,
ARPC4, CCDC9, FUBP3, CHCHD2P1, SAV1, ENSG00000263917, RNGTT, CCDC159, FNTA, DPF3, STAT4, LOC124900306, SUGCT, RNASEK-C17orf49, MTO1, ZNF326, YAE1, ETS1, CLCNKB, YY1, ZMYND12, KLHL28, CSPP1, FAM219B, ENSG00000255145,
KMT5B, UBASH3A, CCDC125, ENSG00000269749, PIR, PTP4A2, FRY, SHBG, IL17RC, RN7SL2, RAB3IL1, TXN, MCM4, COPS5, ABHD12, RDH10, SELENOP, HENMT1, RBM12, PRR12, UNC93B1, PON2, NAB2, MGC16275, ENSG00000279183,
RAD54L, PJVK, DENND3, HBS1L, BEGAIN, ARL14, TRUB2, PIGU, C19orf44, CGGBP1, ARHGAP4, AC092567.1, ZDHHC12, RTEL1, SLC25A14, NQO2, TCEAL1, ENSG00000250496, ZBTB25, HMGN4, VPS35, NQO1, MRPS12, SGPP1, ATP7B,
RN7SKP92, LYPLA2, MROH8, COQ4, TMEM87A, POLG, NAPEPLD, LONRF3, ENSG00000250362, THNSL1, VILL, PMS2CL, AC005828.3, LOC100288637, YME1L1, RELT, SMIM13, EML6, SMG1, REV1, PRPF40A, IGF2BP1, GSS, ZRANB3, RAD50,
HEATR1, AC022364.1, TMC5-AS1, H3P41, LINC02172, GALM, LOC124902769, DNAJB9, TSPAN10, AC007881.3, ENSG00000283208, RFX1, BIN1, CBX4, PALD1, SMG6, VDAC2, ZNF184, RAG2, PVT1, LOC105379327, NR1D2, HNRNPA1, LBHD1, PUDP,
WDR62, LSG1, EMC4, AP5Z1, TFAP4, THAP7, AC090409.1, MRPS21, RRN3, GNRHR2, CLN8, NOP2, MMRN2, RAB4B, PAXIP1, WDR59, PER1, SMURF1, ENSG00000230658, MAP4, ANKRD42-DT, ILKAP, RNU6-841P, FKTN, GSK3B,
TP53, NAGK, PRKCSH, AC027682.4, SLC38A2-AS1, LUC7L, KIFBP, ENSG00000245281, PRMT5, ZNF24, LOC124905716, AC137590.2, FAM222B, ABHD17B, EIF2B1, KLHL12, TBCD, APRT, MRPL16, ZNF217, LINC00667, WDR46, ZNF93, PYCR2, ENSG00000235945,
MARCHF2, PLAUR, AL451042.1, PSMC6, ZP3, ZNF292, TLK2, AC018926.2, RNASEL, MKNK2, USF1, AC127002.2, DYNC1I2, SUMO1, CNOT2, MMS22L, MT-ATP6, SDHC, TLN2, CIB1, ZBTB17, CSNK1G3, MAP2K2, PSMB9, CIC,
ENSG00000181222, ADAP2, RNU6-1216P, MFAP3, SELENOW, HKDC1, YIF1B, ATXN3, GOLGA1, MORN2, AL139412.1, NCOA7, TALDO1, ENSG00000270344, GRIK1-AS3, DHRS13, RNF11, SCYL1, CCT5, CASP9, FUS, AC121338.1, AC068389.2, KCTD20, MED15,
NPR1, CRIM1-DT, MIR3165, ATP1B3, ACBD4, TMEM30A-DT, CAMK2N2, AC007998.4, AL034428.1, ABCA2, SKA2, AP004609.1, CUL9, VPS26C, CEACAM19, GSPT1, CAMKMT, TMEM106C, MR1, MIR4479, TIPE1, SCAMP5, SMG5, DNAJB2, XRCC2,
CABP1, CDC42BPA, NFIA-AS1, LINC00472, UQCRFS1-DT, ENSG00000259354, EPS8L1, ABCA5, HDAC5, AC068205.2, AC125494.1, TMEM167B, PYGM, FHIP1A-DT, GEMIN8, C9orf85, CENPN, TSHZ1, AC099541.1, SLC39A3, UBN1, GPI, KIAA1328, CAPG, SLC2A8,
AD000671.3, PSME3, ARNT, SERF2, EPS15-AS1, ATG16L2, PTPRR, AL033528.2, ZNF655, PRRT1, TBXAS1, KLF11, LINC02029, CD276, WLS, NBEAL2, GORASP2, ABCF2, NDUFA9, DAXX, AL023803.3, MPZ, ANXA11, EBAG9, LTBP1,
MAP3K7CL, PPP2R5B, SNORD27, RNF121, PPP1R21, ELOVL7, ENSG00000266904, MED27, HSPA6, AC008440.3, NMRAL2P, BAD, CES5A, BOLA1, SPCS1, BCAP29, ZKSCAN3, SGMS1, TRA2A, ASXL1, ARMC6, WDR11-DT, SERP1, OLR1, RNF215,
HTR3A, PIF1, ARHGAP31, DELE1, PASK, MFN1, IGBP1, COPB2, ACSF2, ENSG00000236164, RHPN2, DNAJA2, ENSG00000259712, HSPA5-DT, ENSG00000232546, TMPRSS9, AC112220.2, ENSG00000272921, SCAT8, LIMD1, PNP, PPM1L, NR2F6, P4HB, ENSG00000132832,
OGT, LIX1L-AS1, METTL25, MMUT, TRIB3, GPN3, KNSTRN, MTDH, SNRNP48, ZMPSTE24, GTF3A, AURKAIP1, RPL23AP79, ZNF232, CCM2, DNPH1, ACTR1A, MTND4P6, LATS1, OAS3, AC008764.6, TOE1, TTC3, NAA38, TMEM259,
BRPF3, FNIP1, CFB, ABCA15P, DLG3, PSMA3-AS1, ANKRD12, YBX3, C2orf42, KRABD3, AZI2, EWSR1, CNBP, YIPF6, HDAC9, CALR3, TRIDDENT, PTS, BABAM1, LINC00910, LOC102723834, HERPUD1, SNORD28, IPO8, PEMT,
TPM1, ZSCAN29, LOC124904695, FEM1A, LOC124900268, FUBP1, TRIAP1, PPL, GID4, DDX27, FP565171.1, LOC124900179, RAB28, ZNF622, SLC26A8, COX16, RSL24D1, TECPR1, BAZ1B, NOL11, EIF2A, FBXL13, ATP8B4, UBE2C, FCSK,
PES1, HMOX2, TCEANC, PLEKHM1, SEMA3A, SYNGAP1, C17orf75, ZNF687, CASP8AP2, COIL, ENSG00000272916, AC124784.1, SINHCAF, GGCX, ENSG00000272523, ENSG00000281010, ISG20, LAMTOR1, CCDC163, GRWD1, CDIPT, CTDP1, SRSF1, CKAP5, ANXA5,
AC118553.1, PMVK, CNP, RBM45, HHEX, SPAG5, CARD8, DDX39A, CLTC, C19orf48P, AHSA2P, YWHAQ, AC096992.2, CHST11, PDCD7, C9orf43, SMAGP, ENSG00000260806, LINC01376, MANEA-DT, RNF149, EXOC3L1, ENSG00000272476, SEPTIN9, ENSG00000105793,
MAP4K2, FAM21EP, FANK1, CDK9, TNPO2, GMDS, FDPS, PHLDB1, AC013451.2, MIR3912, SLC35B4, LOC124901355, ZNF284, RIC8B, PHF19, ENSG00000233236, EIF4G2, TSC22D2, KCNMB4, MITF, GOLGA5, AC078850.2, CAPN7, UCKL1, TMED4,
BTN2A2, PFAS, TERF1, STKLD1, SEH1L, DLX4, IQCH, TAGLN2, TXNDC11, CAST, NECAP1, MRPL48, HLTF-AS1, GABPB2, ZNF674-AS1, AOPEP, CD44, SLC24A1, SLC25A27, LENG8, NNMT, TBC1D31, H3-3B, TRAF7, C11orf24,
VKORC1, MCF2L, SOCS5, PLB1, TTLL11, WASH3P, CTTNBP2NL, CTNNA1, CFAP298, PSMB4, AC242426.2, POFUT4, PPP2R2A, NUDT13, SMARCAD1-DT, ENSG00000267737, IFT88, AC087521.3, ANG, YJU2B, RPL18, FANK1-AS1, SPATA1, OAT, VSIG10,
TGOLN2, RPL17P41, HNRNPC, FTCDNL1, PRKAG2, SRGAP1, SLC6A6, COPB1, LOC124904795, ENSG00000259080, MYBPHL, CRY1, SLC47A1P1, UBXN6, ARRDC1, SNHG16, PHLPP1, MRM3, ENSG00000223797, APPBP2, TLE6, ENSG00000233396, ATRAID, METTL21A, ATP6V1B2,
SRRT, MRPL13, AC007029.1, ENSG00000269580, ATF6, IGDCC4, TOB1, AAR2, CCDC92B, SAMD4A, RNF5, PHF11, BPGM, TMEM126A, ENSG00000251131, ENSG00000238268, FAAH2, ENSG00000273217, TNS1, PYCR1, ENSG00000158747, AC093503.1, TXNRD2, WDFY3, APPL1,
AP001180.2, AF129075.2, DOCK2, PLK3, ARMC8, DIP2A, GCLM, PLSCR4, CMC2, PRELID3B, WDFY2, AFG3L1P, AFG2B, PPP3R1, IFRD1, ERH, SLC25A6, SNRNP70, PRRG4, PRKD1, ENSG00000226803, OTULIN-DT, CREBZF, STON2, FGD6,
CINP, UBE2E2-DT, TRAF5, COQ10B, THAP10, RRAGC, YWHAG, MBOAT2, LINC01623, CEP95, UTP18, SKP2, CSF3R, FHL3, MDK, TMEM59, FAM114A2, CLASP1, CDCA3, SDR39U1, MAOA, EHMT2, RAB13, ABTB2, CD63,
ENSG00000271980, PHF13, P4HA2, CIAO3, KBTBD6, TMEM253, KDM2A, FASTKD3, ZNF689, JUNB, IQCN, COTL1, PIGA, LOC101929566, STX7, TMEM43, HNRNPH2, LINC01273, AP001432.1, MPLKIP, C9, PTGES3L-AARSD1, UBE2B, WDR6, ENSG00000233108,
SLC23A1, GDPD5, CCT7, GPATCH4, ENSG00000258539, CEP152, AC026803.2, ALDH3B1, RAD51C, RAMAC, SNORA24B, PRDX1, AL136172.1, ENSG00000255400, CHCHD10, SPG11, ENSG00000270578, AC084871.1, TMBIM6, ZNF629, TRAPPC3, UBXN2A, SGTB, TMEM186, PLEKHG4,
C21orf91, NSUN4, LUC7L2, PAK1IP1, WWTR1-AS1, GAS5, SERAC1, CD109, ENO1-AS1, ANAPC15, RPL24, INTS15, SGK2, LAPTM4A, NAGPA, ENSG00000225760, GTPBP6, ENSG00000226212, LINC03065, TBL1X, HSPA1B, ENSG00000273257, HARS1, AL137784.2, SRI,
FAM222A, STK35, SMIM15, SCNN1A, ENSG00000262801, ENSG00000228393, ALKBH5, DNAJC16, STX4, NUBP1, ENSG00000269145, TFAP2A, PIAS3, NME7, ENSG00000179038, HEXIM1, PRKAA1, LIN54, SUPT3H, HSPH1, UQCRC2, NFYB, FAM162A, SDHAF2, ZNF57,
TENT5C, PPIH, CDC42, CRTC2, NPRL3, AP001412.1, SH2D5, CLIC3, HEATR5B, MIR7843, SNRNP40, KCTD13, SMARCD1, DCTN6, RHBDD1, S100A12, ARMCX5, SUB1, RPL35, CSNK1D, SLC27A5, ENSG00000279140, IMMT, CRELD1, CUL2,
TSFM, SSC5D, TRMT5, COG8, ENY2, ABCB9, RTN4, RHBDL2, RNY3P11, CARHSP1, TMBIM4, SMS, ANXA6, QTRT1, TRAF3IP2, ENSG00000257808, VLDLR, SLPI, CTTN, AC145285.3, LIFR-AS1, SSTR1, GPR137, ARF5, SNAP25-AS1,
TOMM5, H1-3, ERGIC2, CABLES2, MICAL2, CBFB, OLMALINC, UBE2V1P4, YJU2, UTP25, HK1, ENSG00000245694, AC004917.1, CLDN6, MIR8059, G6PC3, MIR1915, DNAAF5, RAPGEF6, FBXL17, ZMIZ1-AS1, SLC25A13, HBD, NUCB2, PPP2R5A,
WWC2-AS1, SAP30BP-AS1, RPL18A, OTUB1, MAP7D1, PSIP1, TP53BP1, LAMB1, LRRC51, CDC42SE1, DMTF1, SMIM14, MIDN, PPP2R5E, LOC100506235, NUP50-DT, ACP2, MFSD11, ITGAX, PPHLN1, ATP5MC3, ENSG00000272524, SBNO2, DIP2B, TUBA1B,
SLC35A2, GPR176, SIL1, FAN1, EIF2S1, MILIP, THRAP3, TOP3A, TAOK2, ENSG00000272081, PRDX5, EPB41, ENSG00000231304, GPRC5C, RBM8A, Metazoa_SRP, LRIF1, MIER3, GSDME, BET1, STAT6, DARS2, RPS24, RXRA, PRDX6,
OTUD3, ENSG00000279164, RAB30-DT, AL161421.1, ARL6IP1, ANKHD1-DT, CC2D2B, ORC6, RMC1, ENSG00000236643, YTHDC2, AMIGO2, AC093620.1, ENSG00000263709, USH1C, CCDC127, KLF2, MTND5P20, TMED10, GYPA, FLAD1, RPAP2, OXNAD1, ANKS3, PIP5KL1,
CD2BP2, MTHFD1, SLC25A19, GSK3B-DT, SLC25A1, NDUFS7, UNC45A, RBM17, CLUH, DLAT, MRPL9, PURA, AC144450.1, PUS3, RNVU1-27, RAD23A, CD164, AMMECR1, AC027045.2, TUT1, ENSG00000197099, AC016876.3, TRIM28, EIF3L, NUBPL,
RPS6KB2, ENSG00000279865, ZNF182, C10orf95-AS1, LINC01929, NUDT22, SNF8, LOC107984807, OSGEPL1-AS1, CYRIB, COQ10A, SLC16A1, ZC2HC1C, PLEKHH3, CHFR, NNT, MTRES1, CDCA7L, PAK1, ELL3, AC011445.2, PHLDA1-AS1, LCA5, TOMM40, ZNF430,
HEXA-AS1, CHD2, DNAJA4-DT, MIR4757, KLF4, SLK, UBE2Z, APOO, EFHC1, ENSG00000247844, TSNAXIP1, CHERP, CCR3, STRADA, RNF220, AKAP3, TMEM127, STMP1, UQCRQ, WEE2-AS1, GBA1, GOLM2, BSN-DT, ENSG00000278952, CRHR2,
PISD, RPL9P24, PREPL, HAGH, ZNF106, FAM185A, PIK3C2A, FGD4, SUV39H1, FOXP2, ANXA2R, FOSL1, PSME1, PRRC2C, NDUFS5, PEX16, PEX5, AUP1, ZSCAN2, WIPF2, STIM1, RSF1, IMMP1L, MDM2, SLC1A1,
COX11, OGFOD1, AC124276.1, TMTC3, TRIM27, CCDC47, LSR, ENSG00000261575, LINC03023, NUDCD1, B3GALNT2, CENATAC, SEMA7A, AL136309.4, ENSG00000229582, ZNF552, TOR1AIP2, ILF3, CLN3, MATCAP2, MTR, ENSG00000248668, WDR82, CLN5, UFC1,
UBAP1, TMEM150A, TROAP, FILIP1L, PCDH12, TDP2, DRC3, ENSG00000228265, ANGPTL4, GUF1, CCDC191, ZNF56P, TMEM160, SETD5, PLEKHG5, RIT1, CLK2, RNA5SP493, DAAM1, IFIT5, ENSG00000124224, AC073842.2, KIRREL3, RPUSD4, PDGFRB,
ZNF546, RPS10, TNIK, DNPEP, CRY2, RPL9, RPL23A, GPR3, ZKSCAN1, UIMC1, SNHG11, PNPLA8, ERMAP, MIR4500HG, POLR3K, RAPGEF3, ATP5MF-PTCD1, PROSER3, ARL1, NIBAN2, DLGAP4-AS1, ZNF213, GOT1, DDX25, MEAK7,
HAUS1, FOXK2, MBTD1, PRELID2, USP6NL, CCNH, MRPL36, ZSCAN5A-AS1, HELB, LRRC41, ANKRD11-AS2, PDXDC1, ENSG00000279689, DYNC2LI1, STRAP, MT-TP, TTI2, AC106791.2, ID1, RPS3, ENC1, NAA60, ENSG00000279886, MSTO1, CCDC121,
GPHRB, ACCS, CCDC66, VPS45, SNHG19, C1S, PLD1, ADAT3, RNU6-951P, FCER2, TTC6, HOXA6, TK1, ENSG00000283263, HIPK1, AL392046.1, NLK, GOLPH3, TMEM63A, STK38L, CDAN1, COX6CP5, ENSG00000262633, ZNF143, DNAJA3,
G3BP1, RGL2, RPL5, SYNCRIP, STARD4, GPN1, SNRPF-DT, MIR5087, BNC2, NDUFAF7, ZNF436, CSPG4, KPNB1, ETNK1-DT, EEF1A1, MAN2C1, GPR108, SPPL2A, YAE1-DT, ENSG00000256950, RRP15, HDAC6, ZNFX1, PER3, AC104187.1,
ATP5PB, AL592295.4, SEMA4B, AC135050.5, ENSG00000226419, JUP, TSPAN12, ENSG00000279450, RNU1-19P, ANXA2, PPOX, KIF9, EIF3M, USP2-AS1, DGCR8, AL645941.1, TRMT44, ZC3H7A, AP001172.2, ENSG00000235084, ENSG00000248925, RNU6ATAC32P, ATRX, ZBTB20, IL6ST-DT,
EXOSC1, ARMCX5-GPRASP2, ZBTB20-AS4, EIF2B5, TMEM42, WHAMM, OCEL1, SMARCD2, MASTL, FAM50B, KXD1, ITPRIP, ADSS2, S100Z, C1D, TACR1-AS1, EPHB2, ANKRD42, ZNF697, ENSG00000260729, RANBP10, CACNA1A, ENSG00000260404, CASC2, DYNLT1,
SLC9A8, ODR4, WWOX, SBNO1-AS1, MRPL10, CCNT1, COL9A3, FAM111A-DT, NAXD-AS1, PRKAB2, ISY1, AL358473.1, AL031123.2, RPS27, TUBGCP4, TEFM, RNU11, SIRAL1, ROBO3, UBQLN4, PPP4R3B, CITED4, ALDH4A1, AC009163.7, LINC01366,
REXO2, RBBP6, RPL13A, EIF2S2, ENSG00000227706, ATF7-NPFF, ATXN1L, CDC23, WBP2NL, GNAI2, EVPLL, TM9SF1, RNMT, ENTPD4, SH3KBP1, CDIPTOSP, AC142472.1, LOC124906348, NUP50, ADTRP, GBA1LP, MORF4L1, ATP5PD, TRIB1, TRMT112,
MIR3613, ABHD16A, MIR5188, PCLAF, STX5-DT, TP53INP2, NDUFB9, HMGCL, CPM, SPINT2, PGAM5, TECR, MECOM, ENSG00000253698, MIB1, AP3M1, AXDND1, MIMS1, TEAD1, MTF2, SERTAD2, MRPS15, GNG5, TBC1D15, AP1M1,
DENND10, PTPRM, IFI16, SAAL1, ILF2, SLC22A23, POLE3, MDM4, RASA1, TMEM11, SACK1B, FAM174C, KRT17, ENSG00000260148, LDLR, MRPL30, TRIM39, ATP8A1, TTBK2, SPRYD4, ACTRT3, PLOD1, AC242426.3, BTBD19, APC,
TRIM33, EGR2, FBXO33, ENSG00000259522, MIR1-1HG, YPEL1, SH3GL3, NEDD8-MDP1, GYG1, DDB2, NONO, SPRYD7, SLC25A21, NAIF1, SPOCD1, ZDHHC13, CETN3, CLDN14-AS1, CNOT7, RNU6-2, MICOS10, SAT1, NDUFB7, VWA8, TEX14,
PSAT1, GATA3, ATAD2B, GRK6, PPM1D, SAMD13, USP22, IFRD2, AC025766.1, ADAP1, ENSG00000262810, RB1, ENSG00000271991, MYO15B, AHCYL1, RAB3A, DDX46, ENSG00000256646, H2AC15, FOXA1, FLOT1, LRBA, MBNL1-AS1, AGTPBP1, ENSG00000249085,
PCSK1, ORC5
